Organism: Homo sapiens
Source: KEA3, STRING.bind library
Content: physical partners from STRING

Interacting proteins (32):
- TRAF3IP3 (TRAF3 interacting protein 3)
- MAPK8 (mitogen-activated protein kinase 8)
- KSR1 (kinase suppressor of ras 1)
- FYN (FYN proto-oncogene, Src family tyrosine kinase)
- SPAG9 (sperm associated antigen 9)
- LRP8 (LDL receptor related protein 8)
- MAPK1 (mitogen-activated protein kinase 1)
- RAF1 (Raf-1 proto-oncogene, serine/threonine kinase)
- MAPK8IP2 (mitogen-activated protein kinase 8 interacting protein 2)
- DUSP22 (dual specificity phosphatase 22)
- MAPK8IP1 (mitogen-activated protein kinase 8 interacting protein 1)
- RELN (reelin)
- GIT1 (GIT ArfGAP 1)
- MAPK8IP3 (mitogen-activated protein kinase 8 interacting protein 3)
- STRN3 (striatin 3)
- STRN (striatin)
- SENP3 (SUMO specific peptidase 3)
- LRRK2 (leucine rich repeat kinase 2)
- ARHGEF2 (Rho/Rac guanine nucleotide exchange factor 2)
- MAP2K4 (mitogen-activated protein kinase kinase 4)
- MAPK9 (mitogen-activated protein kinase 9)
- DAB1 (DAB adaptor protein 1)
- MAP3K11 (mitogen-activated protein kinase kinase kinase 11)
- MAPK10 (mitogen-activated protein kinase 10)
- WDR64 (WD repeat domain 64)
- PNKD (PNKD metallo-beta-lactamase domain containing)
- RELA (RELA proto-oncogene, NF-kB subunit)
- STRN4 (striatin 4)
- ARAF (A-Raf proto-oncogene, serine/threonine kinase)
- DUSP19 (dual specificity phosphatase 19)
- WWOX (WW domain containing oxidoreductase)
- MAP3K5 (mitogen-activated protein kinase kinase kinase 5)

Kinase: MAP2K7 (mitogen-activated protein kinase kinase 7)
